microRNA set: MKNK2
Species: Homo sapiens
Database: miEAA, miRTarBase mature

microRNAs (193):
hsa-miR-6753-5p hsa-miR-6893-5p hsa-miR-21-5p hsa-miR-4650-5p hsa-miR-448 hsa-miR-367-3p hsa-miR-17-5p hsa-miR-1972 hsa-miR-1256 hsa-miR-4307 hsa-miR-3681-3p hsa-miR-3660 hsa-miR-519d-3p hsa-miR-940 hsa-miR-4764-5p hsa-miR-4750-3p hsa-miR-302d-3p hsa-miR-6808-5p hsa-miR-3118 hsa-miR-4796-3p hsa-miR-373-3p hsa-miR-548ah-5p hsa-miR-361-3p hsa-miR-10b-5p hsa-miR-3911
hsa-miR-423-5p hsa-miR-3622a-3p hsa-miR-548am-3p hsa-miR-1225-3p hsa-miR-4420 hsa-miR-1260a hsa-miR-106b-5p hsa-miR-223-3p hsa-miR-6748-3p hsa-miR-548aq-3p hsa-miR-4706 hsa-miR-584-3p hsa-miR-92b-3p hsa-miR-4510 hsa-miR-34b-3p hsa-miR-548x-3p hsa-miR-6777-5p hsa-miR-548ah-3p hsa-miR-4634 hsa-miR-92a-3p hsa-miR-6129 hsa-miR-125b-5p hsa-miR-6515-5p hsa-miR-670-5p hsa-miR-4433b-5p
hsa-miR-4645-3p hsa-miR-216a-3p hsa-miR-200c-3p hsa-miR-520d-3p hsa-miR-7847-3p hsa-miR-494-3p hsa-miR-6883-5p hsa-miR-4691-5p hsa-miR-432-3p hsa-miR-1286 hsa-miR-4710 hsa-miR-335-5p hsa-miR-449a hsa-miR-6089 hsa-miR-34a-5p hsa-miR-6758-3p hsa-miR-520a-3p hsa-miR-888-3p hsa-miR-153-3p hsa-miR-6829-5p hsa-miR-106a-5p hsa-miR-3142 hsa-miR-6889-5p hsa-miR-4433a-5p hsa-miR-6765-3p
hsa-miR-4786-3p hsa-miR-302b-3p hsa-miR-302c-3p hsa-miR-1180-3p hsa-miR-6085 hsa-miR-6810-5p hsa-miR-449b-5p hsa-miR-372-3p hsa-miR-6780b-5p hsa-miR-5582-3p hsa-miR-5687 hsa-miR-6873-5p hsa-miR-520e-3p hsa-miR-651-3p hsa-miR-6743-5p hsa-miR-3126-5p hsa-miR-101-3p hsa-miR-200b-3p hsa-miR-6127 hsa-miR-1249-5p hsa-miR-25-3p hsa-miR-4652-5p hsa-miR-4688 hsa-miR-4286 hsa-miR-3609
hsa-miR-4668-5p hsa-miR-302a-3p hsa-miR-4499 hsa-miR-4277 hsa-miR-429 hsa-miR-3679-3p hsa-miR-4725-3p hsa-miR-3974 hsa-miR-6801-5p hsa-miR-1260b hsa-miR-4446-5p hsa-miR-20b-5p hsa-miR-4742-3p hsa-miR-6813-5p hsa-miR-32-5p hsa-miR-150-3p hsa-miR-194-3p hsa-miR-4494 hsa-miR-4758-3p hsa-miR-1827 hsa-miR-885-3p hsa-miR-185-3p hsa-miR-6823-5p hsa-miR-6794-3p hsa-miR-152-5p
hsa-miR-3650 hsa-miR-6825-5p hsa-miR-34c-5p hsa-miR-4761-5p hsa-miR-520b-3p hsa-miR-548ae-3p hsa-miR-181b-3p hsa-miR-93-5p hsa-miR-4319 hsa-miR-3622b-3p hsa-miR-6785-5p hsa-miR-181b-2-3p hsa-miR-486-3p hsa-miR-27b-3p hsa-miR-513a-5p hsa-miR-324-3p hsa-miR-3184-5p hsa-miR-3126-3p hsa-miR-1224-3p hsa-miR-6792-3p hsa-miR-10a-5p hsa-miR-363-3p hsa-miR-302e hsa-miR-3144-5p hsa-miR-125a-5p
hsa-miR-149-3p hsa-miR-636 hsa-miR-4728-5p hsa-miR-4749-5p hsa-miR-20a-5p hsa-miR-1245b-5p hsa-miR-98-5p hsa-miR-1910-5p hsa-miR-4285 hsa-miR-6130 hsa-miR-4802-3p hsa-miR-6783-5p hsa-miR-6875-5p hsa-miR-27a-3p hsa-miR-4526 hsa-miR-6797-5p hsa-miR-520c-3p hsa-miR-499b-5p hsa-miR-140-3p hsa-miR-134-5p hsa-miR-6857-3p hsa-miR-3189-5p hsa-miR-4271 hsa-miR-3191-3p hsa-miR-6721-5p
hsa-miR-6077 hsa-miR-5699-5p hsa-miR-6732-3p hsa-miR-1296-3p hsa-miR-943 hsa-miR-214-5p hsa-miR-6505-5p hsa-miR-548j-3p hsa-miR-4732-3p hsa-miR-6133 hsa-miR-526b-3p hsa-miR-345-3p hsa-miR-1913 hsa-miR-548aj-3p hsa-miR-6834-5p hsa-miR-520f-3p hsa-miR-128-3p hsa-miR-4256
